Erythroid progenitor, Bone
Mus musculus, CellMarker 2.0

Cell Ontology: CL:0000038
Papers: Identification and analysis of mouse erythroid progenitors using the CD71/TER119 flow-cytometric assay. Journal of visualized experiments : JoVE 2011 (PMID 21847081)
Tissue: Bone
Condition: normal

Marker genes (2):
- Ly76 (lymphocyte antigen 76): experiment (PMID 21847081)
- Tfrc (transferrin receptor): reported as CD71; experiment (PMID 21847081)
